PMC6824333-peerj-07-7975-s009.txt--PPARA PPARA
Homo sapiens, Enrichr library Rummagene transcription factors

Study: PMC6824333
Set type: gene sets mined from supplementary tables of open-access papers
Resource: https://rummagene.com/

Genes (18):
- HGD (homogentisate 1,2-dioxygenase)
- IL34 (interleukin 34)
- ROBO1 (roundabout guidance receptor 1)
- ERBB4 (erb-b2 receptor tyrosine kinase 4)
- CD163 (CD163 molecule)
- MANF (mesencephalic astrocyte derived neurotrophic factor)
- SUMO1 (small ubiquitin like modifier 1)
- PLEKHA3 (pleckstrin homology domain containing A3)
- CORO2B (coronin 2B)
- NCAPH (non-SMC condensin I complex subunit H)
- HSDL2 (hydroxysteroid dehydrogenase like 2)
- ANO10 (anoctamin 10)
- CYP3A5 (cytochrome P450 family 3 subfamily A member 5)
- MYOG (myogenin)
- THOC7 (THO complex subunit 7)
- SHISA7 (shisa family member 7)
- PSMB10 (proteasome 20S subunit beta 10)
- GADD45GIP1 (GADD45G interacting protein 1)
